P2RX7 (Homo sapiens): relations recorded in MSigDB transcription factor motif sets

P2RX7 has its expression controlled by FOXF2; FOXM1; LEF1.